# galactose metabolic process

Organism: Sus scrofa
Source: Gene Ontology annotations
Aspect: biological process
Evidence codes: IBA biological aspect of ancestor; IEA electronic annotation

The chemical reactions and pathways involving galactose, the aldohexose galacto-hexose. D-galactose is widely distributed in combined form in plants, animals and microorganisms as a constituent of oligo- and polysaccharides; it also occurs in galactolipids and as its glucoside in lactose and melibiose.

Genes annotated directly (2):
- GALK2 (galactokinase 2): involved in, IEA; IBA
- GALK1 (galactokinase 1): involved in, IEA; IBA

Genes annotated directly: involved in, IEA (5):
- A0A286ZJJ9
- CHST1 (carbohydrate sulfotransferase 1)
- GALE (UDP-galactose-4-epimerase)
- GALM (galactose mutarotase)
- GALT (galactose-1-phosphate uridylyltransferase)

Further genes annotated to more specific terms (4):
- GLB1 (galactosidase beta 1)
- GLB1L (galactosidase beta 1 like)
- GLB1L3 (beta-galactosidase-1-like protein 3)
- I3LVS2

Identifier: GO:0006012
Synonyms: galactose metabolism
Parent terms: is a hexose metabolic process
Child terms with annotated genes: galactose catabolic process (8)
